Set: mitogen-activated protein kinase binding (GO:0051019)
Species: Caenorhabditis elegans
Database: WormEnrichr library GO Molecular Function AutoRIF
Set type: genes linked to the term through PubMed papers that mention both

Genes (112):
ced-9, mig-2, dapk-1, eva-1, pmk-3, F46C5.9, pmk-1, ets-4, spp-1, cep-1, kgb-1, glp-1, abf-1, rab-5, daf-19, eor-1, lin-45, max-2, vhp-1, let-363, lin-35, cup-5, elt-3, ptrn-1, goa-1,
lys-1, cdc-42, ins-18, egl-30, gon-2, dpy-23, svh-2, daf-12, fos-1, jkk-1, mek-1, mul-1, brap-2, fbf-2, egl-8, unc-22, eor-2, atf-2, dlk-1, clec-166, C30H6.8, cebp-1, dkf-1, kreg-1, irg-2,
hsp-90, irg-1, rme-6, unc-40, fem-3, lin-12, mrp-1, hlh-30, C29F3.7, clec-67, rabx-5, gtl-2, lig-4, atf-7, daf-2, rab-7, dkf-2, daf-16, jun-1, tph-1, madd-3, bli-3, daf-15, puf-8, lgg-1,
tir-1, duox-2, egl-10, mak-1, lipl-5, unc-43, gpdh-1, unc-16, lin-29, fem-1, mpk-1, rskn-1, egl-1, F15E6.3, elt-2, nipi-3, mlk-1, nsy-1, trx-3, hsf-1, epg-7, pqn-41, lys-3, madd-4, rnt-1,
gap-3, thn-1, glh-1, pdr-1, gck-2, dod-6, let-60, faah-1, swan-2, oxi-1, skn-1, sek-1
